# increased cardiac muscle triglyceride level

Organism: Mus musculus
Source: Mouse Genome Informatics, Mammalian Phenotype annotations of single-gene genotypes

greater than the normal concentration of naturally occurring esters of three fatty acids and glycerol in heart muscle

Genes whose perturbation gives this phenotype (2):
- Adgrg6 (adhesion G protein-coupled receptor G6): Adgrg6<tm1Taki>/Adgrg6<tm1Taki> PMID:24082093
- Pnpla2 (patatin-like phospholipase domain containing 2): Pnpla2<tm1Rze>/Pnpla2<tm1Rze> PMID:16675698

Identifier: MP:0031418
Synonyms: elevated cardiac muscle triglyceride level; increased cardiomyocyte triglyceride level; increased heart muscle triglyceride level; increased myocardial triglyceride level
Parent terms: is a increased triglyceride level; is a abnormal cardiac muscle triglyceride level
